Organism: Macaca mulatta
Source: Gene Ontology annotations
Aspect: biological process
Evidence codes: IEA electronic annotation

Genes annotated directly (1):
- MEGF10 (multiple EGF like domains 10): involved in, IEA

GO term: skeletal muscle satellite cell proliferation
The multiplication or reproduction of satellite cells, resulting in the expansion of the cell population. Satellite cells are quiescent cells that are located between the basal lamina and the plasmalemma of the muscle fiber, which are the main contributors to postnatal muscle growth. In adult muscle, satellite cells become activated to divide and differentiate in response to muscle damage.
Identifier: GO:0014841
Parent terms: is a skeletal muscle cell proliferation
